# response to nematode

Organism: Rattus norvegicus
Source: Gene Ontology annotations
Aspect: biological process
Evidence codes: IEA electronic annotation; IEP expression pattern; ISO sequence orthology

Any process that results in a change in state or activity of a cell or an organism (in terms of movement, secretion, enzyme production, gene expression, etc.) as a result of a stimulus from a nematode.

Genes annotated directly (3):
- Cyp1a1 (cytochrome P450, family 1, subfamily a, polypeptide 1): involved in, IEP PMID:12621079
- Abo (ABO, alpha 1-3-N-acetylgalactosaminyltransferase and alpha 1-3-galactosyltransferase): involved in, IEP PMID:11842091
- Itln1 (intelectin 1): involved in, IEA; ISO

Genes annotated directly: acts upstream of or within, ISO (9):
- Ptgs2 (prostaglandin-endoperoxide synthase 2)
- Il13 (interleukin 13)
- Il25 (interleukin 25)
- Ptger4 (prostaglandin E receptor 4)
- Arg1 (arginase 1)
- Hpgds (hematopoietic prostaglandin D synthase)
- Il4 (interleukin 4)
- Rbbp9 (RB binding protein 9, serine hydrolase)
- Ptger2 (prostaglandin E receptor 2)

Identifier: GO:0009624
Synonyms: response to nematodes
Parent terms: is a response to other organism
